GO term: RNA nuclease activity
Species: Homo sapiens
Database: Gene Ontology annotations
Description: Catalysis of the cleavage of phosphodiester bonds in chains of RNA.
Identifier: GO:0004540
Synonyms: ribonuclease activity
Parent terms: is a nuclease activity; is a catalytic activity, acting on RNA
Child terms with annotated genes: RNA endonuclease activity (89); RNA exonuclease activity (44); tRNA-specific ribonuclease activity (21); double-stranded RNA-specific ribonuclease activity (2)
Aspect: molecular function
Evidence codes: IBA biological aspect of ancestor; IDA direct assay; IEA electronic annotation; IKR key residues; IMP mutant phenotype; NAS non-traceable author statement; TAS traceable author statement

Genes annotated directly (17):
- ZC3H12A (zinc finger CCCH-type containing 12A): enables, IDA PMID:23355615
- ANG (angiogenin): enables, IDA PMID:11919285; IDA PMID:23047679; IDA PMID:2424496; IDA PMID:2459697; 9 more
- RNASE6 (ribonuclease A family member 6): enables, TAS PMID:8836175; IDA PMID:9826755; IBA; IEA
- RNASEL (ribonuclease L): enables, IDA (part of defense response to virus) PMID:23196181; IEA; IBA
- SAMHD1 (SAM and HD domain containing deoxynucleoside triphosphate triphosphohydrolase 1): enables, IDA PMID:25038827
- RNASEH2A (ribonuclease H2 subunit A): enables, TAS PMID:9789007
- DIS3L2 (DIS3 like 3'-5' exoribonuclease 2): enables, IDA PMID:22306653; IEA
- RNASE2 (ribonuclease A family member 2): enables, TAS PMID:2734298; IDA PMID:9826755; IEA
- RNASE1 (ribonuclease A family member 1, pancreatic): enables, IDA PMID:9826755; IBA; IEA
- N4BP1 (NEDD4 binding protein 1): enables, IDA PMID:31133753; IBA
- AZGP1 (alpha-2-glycoprotein 1, zinc-binding): enables, NAS PMID:10462714
- RNASE8 (ribonuclease A family member 8): enables, IBA; IEA
- RNASE3 (ribonuclease A family member 3): enables, TAS PMID:2745977
- RNASE7 (ribonuclease A family member 7): enables, IDA PMID:12244054; IDA PMID:19641608; IBA; IEA
- RNASE4 (ribonuclease A family member 4): enables, IDA PMID:3467790; IBA; IEA
- SLFN12 (schlafen family member 12): enables, IDA (has input ribosomal RNA) PMID:34272366; IMP (has input ribosomal RNA) PMID:35104454; IEA
- RNASEH1 (ribonuclease H1): enables, TAS PMID:9799596

Genes annotated directly: enables, IEA (9):
DIS3 DIS3L ERN1 ERN2 HELZ2 MARF1 SLFN12L SLFN14 SLFN5

Shown not to apply (7):
- RNASE10 (ribonuclease A family member 10 (inactive)): enables, IKR PMID:15676279; IBA
- RNASE11 (ribonuclease A family member 11 (inactive)): enables, IKR PMID:15676279; IBA
- RNASE12 (ribonuclease A family member 12 (inactive)): enables, IKR PMID:15676279; IBA
- RNASE13 (ribonuclease A family member 13 (inactive)): enables, IKR PMID:15676279; IBA
- RNASE3 : enables, IBA
- RNASE9 (ribonuclease A family member 9 (inactive)): enables, IKR PMID:15676279; IBA
- SAMHD1 : enables, IDA PMID:29670289

Further genes annotated to more specific terms (115):
A0AAQ5BHU3, AGO2, AGO3, AGO4, ANKZF1, APEX1, CNOT1, CNOT2, CNOT6, CNOT6L, CNOT7, CNOT8, CPSF3, DBR1, DCP2, DCPS, DICER1, DROSHA, ELAC1, ELAC2, ENDOG, ENDOU, ENDOV, ERI1, ERI2,
ERI3, ERVK-10, ERVK-11, ERVK-18, ERVK-19, ERVK-25, ERVK-6, ERVK-7, ERVK-8, ERVK-9, EXD2, EXO1, EXOG, EXOSC10, EXOSC2, EXOSC3, EXOSC4, EXOSC5, EXOSC7, EXOSC9, FASTKD5, FEN1, HERVK_113, Homo sapiens (human) HSALNT0375532, Homo sapiens (human) HSALNT0375533,
Homo sapiens (human) ncRNA, Homo sapiens (human) ribonuclease P RNA component H1, INTS11, ISG20, ISG20L2, KHNYN, LACTB2, LAS1L, MBLAC1, MYG1, NOB1, NOCT, NUDT12, NUDT16, NYNRIN, PAN2, PAN3, PARN, PDE12, PIWIL1, PIWIL2, PIWIL3, PIWIL4, PLD3, PLD4,
PLD6, PNLDC1, PNPT1, POLRMT, POP1, POP4, POP5, POP7, PPP1R8, PRORP, RCL1, REXO2, RIDA, RMRP, RNASEK, RNASET2, RPP14, RPP21, RPP25, RPP30, RPP38, RPP40, RPPH1, SLFN13, SMG6,
SND1, STK31, SUPV3L1, SWT1, TOE1, TSEN2, TSEN34, TSNAX, USB1, XRN1, XRN2, YBEY, ZC3H12B, ZC3H12C, ZC3H12D
